ureidoglycolate hydrolase activity
Candida albicans SC5314, Gene Ontology annotations

Catalysis of the reaction: (S)-ureidoglycolate + H2O + 2 H+ = CO2 + glyoxylate + 2 NH4.

Identifier: GO:0004848
Synonyms: ureidoglycolate amidohydrolase activity
Parent terms: is a hydrolase activity, acting on carbon-nitrogen (but not peptide) bonds, in linear amides
Aspect: molecular function
Evidence codes: IEA electronic annotation

Genes annotated directly (1):
- CAALFM_C404270WA (ureidoglycolate hydrolase): enables, IEA
